# Decreased FasL-mediated apoptosis

Organism: Homo sapiens
Source: Human Phenotype Ontology gene annotations

A reduced amount of programmed cell death upon stimulation of the FAS receptor, which normally induces caspase-8 dependent apoptosis.

Genes with this phenotype in their diseases (1):
- TET2 (tet methylcytosine dioxygenase 2): immunodeficiency 75 (OMIM:619126, 2/3)

Identifier: HP:4000057
Parent terms: is a Abnormal apoptosis
